# regulation of regulated secretory pathway (GO:1903305)

Organism: Caenorhabditis elegans
Source: WormEnrichr library Coexpression Predicted GO Biological Process 2018
Set type: genes predicted for the term from their co-expression with genes already linked to it

Genes (200):
aat-5, abts-3, acr-19, acy-2, aex-3, aex-6, amt-2, amt-3, avr-14, C01C4.3, cab-1, cal-4, camt-1, capa-1, casy-1, cat-1, ccb-1, cdka-1, ceh-24, cha-1, cho-1, cka-2, ckk-1, ckr-2, clip-1,
cmk-1, cpna-4, cpna-5, cpx-1, cwp-5, daf-37, daf-38, daf-5, dat-1, dgk-1, dkf-2, dop-1, dop-2, dop-3, dop-5, dop-6, dyn-1, eat-4, egl-2, egl-21, egl-23, egl-3, egl-36, egl-47, egl-8,
F10E7.9, F21D12.3, F43C9.2, F54C9.7, flp-1, flp-11, flp-12, flp-13, flp-16, flp-18, flp-21, flp-22, flp-7, flp-9, gar-1, gar-2, gbb-1, gbb-2, gcy-15, glc-3, glr-3, glr-5, gnrr-4, gpa-14, gpa-2,
gpa-3, gpa-7, gpcp-1, ida-1, ins-17, ins-18, irk-1, jnk-1, K03A1.4, K09E9.4, kcc-2, kcnl-2, kin-1, klu-1, klu-2, kvs-1, lgc-10, lgc-30, lgc-37, lgc-38, lgc-39, lgc-41, lgc-46, lgc-50, lgc-55,
lgc-56, lgc-57, lgc-58, lite-1, lron-14, M03C11.1, madd-4, marc-5, mec-1, mec-18, mec-2, mec-9, mgl-2, mgl-3, mod-1, mps-1, nac-3, nca-2, ncx-4, nlp-1, nlp-14, nlp-7, npr-1, npr-16, npr-18,
npr-27, npr-28, npr-3, npr-4, odr-10, odr-3, olrn-1, pde-1, pde-3, pde-4, pdfr-1, plc-1, ptl-1, qui-1, rab-3, rab-37, rbf-1, rga-6, rgs-3, ric-4, rimb-1, saeg-1, sbt-1, scd-2, ser-2,
ser-4, ser-7, slo-2, snet-1, sng-1, snn-1, snt-1, snt-3, snt-4, snt-5, snt-7, sol-1, sta-1, syd-1, tag-180, tax-6, tbc-16, tbc-8, tom-1, tpa-1, trk-1, trp-1, trp-2, twk-17, twk-29,
twk-43, twk-7, twnk-1, tyra-2, tyra-3, ubc-17, ubc-21, unc-10, unc-103, unc-104, unc-13, unc-17, unc-18, unc-2, unc-25, unc-36, unc-41, unc-43, unc-47, unc-58, unc-7, unc-77, unc-79, unc-80, unc-9
